# behcet

Organism: Homo sapiens
Source: Harmonizome dataset GeneRIF Biological Term Annotations
Set type: biological term
Association: gene-biological term associations from literature-supported statements describing functions of genes
Measurement: association by literature curation

Genes (50):
MIR146A TLR2 MMP9 MTHFR TNF PDGFRL VTN C4A PON1 HNRNPA2B1 KIR3DP1 IL23R SOD2 DEFA1 HLA-B ACE IL15 CPB2 THBD F2 CD40LG ITGB3 IL17A MMP2 VWF
MEFV DHCR7 IFNG MIR196A2 IL10 PROZ NGF DEFA3 HLA-A NOS2 CTLA4 ITGA2 TLR7 F5 TNFAIP3 IL15RA IL21 IL23A CCR5 NOS3 TLR4 MICA C4B MIR155 PTPN2
